microRNA set: GO0030208 dermatan sulfate biosynthetic process
Species: Homo sapiens
Database: miEAA, miRWalk GO mature

microRNAs (17):
hsa-miR-1-3p hsa-miR-192-5p hsa-miR-21-5p hsa-miR-17-5p hsa-miR-26b-5p hsa-miR-342-3p hsa-miR-335-5p hsa-miR-3691-5p hsa-miR-92a-3p hsa-miR-193b-3p hsa-miR-98-5p hsa-miR-106a-5p hsa-miR-215-5p hsa-miR-1296-5p hsa-miR-122-5p hsa-miR-124-3p hsa-miR-133a-3p
